Organism: Mus musculus
Source: Gene Ontology annotations
Aspect: cellular component
Evidence codes: EXP inferred from experiment; IBA biological aspect of ancestor; IDA direct assay; IEA electronic annotation; ISO sequence orthology; ISS sequence or structural similarity

Genes annotated directly (10):
- Azin2 (antizyme inhibitor 2): located in, IDA PMID:19449338
- Cln8 (CLN8 transmembrane ER and ERGIC protein): located in, ISS; IEA
- Kdelr1 (KDEL (Lys-Asp-Glu-Leu) endoplasmic reticulum protein retention receptor 1): located in, ISS; IEA
- Mgat4d (MGAT4 family, member D): located in, EXP PMID:20805325; IEA
- Rab43 (RAB43, member RAS oncogene family): is active in, ISO | located in, ISS; IEA; ISO
- Sppl3 (signal peptide peptidase 3): located in, IDA PMID:25384971
- Sting1 (stimulator of interferon response cGAMP interactor 1): is active in, IDA PMID:37832545; ISO | located in, EXP PMID:28930687; EXP PMID:31346090; IEA; ISO
- Tm6sf2 (transmembrane 6 superfamily member 2): is active in, IBA | located in, ISS; IEA; ISO
- Whamm (WAS protein homolog associated with actin, golgi membranes and microtubules): is active in, IBA | located in, ISS; IEA; ISO
- Zdhhc20 (zinc finger, DHHC domain containing 20): located in, ISS; IEA

Genes annotated directly: located in, ISS; IEA; ISO (22):
- Stx5a (syntaxin 5A)
- Robo1 (roundabout guidance receptor 1)
- Yif1a (Yip1 interacting factor homolog A (S. cerevisiae))
- Tmed10 (transmembrane p24 trafficking protein 10)
- Atp6ap1 (ATPase, H+ transporting, lysosomal accessory protein 1)
- Nat8 (N-acetyltransferase 8 (GCN5-related))
- Plpp3 (phospholipid phosphatase 3)
- Vmp1 (vacuole membrane protein 1)
- Vma12 (vacuolar ATPase assembly factor VMA12)
- Surf4 (surfeit gene 4)
- Bcap31 (B cell receptor associated protein 31)
- Slc35h1 (solute carrier family 35 member H1)
- Mppe1 (metallophosphoesterase 1)
- Lamp5 (lysosomal-associated membrane protein family, member 5)
- Vps13b (vacuolar protein sorting 13B)
- Tmed1 (transmembrane p24 trafficking protein 1)
- Golga2 (golgin A2)
- Tmed2 (transmembrane p24 trafficking protein 2)
- Stx17 (syntaxin 17)
- Prrg4 (proline rich Gla (G-carboxyglutamic acid) 4 (transmembrane))
- Sec22b (SEC22 homolog B, vesicle trafficking protein)
- Tmed3 (transmembrane p24 trafficking protein 3)

Genes annotated directly: located in, ISO (9):
- Nat8f5 (N-acetyltransferase 8 (GCN5-related) family member 5)
- Gorasp1 (golgi reassembly stacking protein 1)
- Nat8f4 (N-acetyltransferase 8 (GCN5-related) family member 4)
- Nat8f3 (N-acetyltransferase 8 (GCN5-related) family member 3)
- Nat8f2 (N-acetyltransferase 8 (GCN5-related) family member 2)
- Trip11 (thyroid hormone receptor interactor 11)
- Yif1b (Yip1 interacting factor homolog B (S. cerevisiae))
- Nat8f7 (N-acetyltransferase 8 (GCN5-related) family member 7)
- Nat8f1 (N-acetyltransferase 8 (GCN5-related) family member 1)

Genes annotated directly: located in, IEA; ISO (6):
- Ergic1
- Ergic3 (ERGIC and golgi 3)
- Lman1 (lectin, mannose-binding, 1)
- Mcfd2 (multiple coagulation factor deficiency 2)
- Rab2a (RAB2A, member RAS oncogene family)
- Vma21 (VMA21 vacuolar H+-ATPase homolog (S. cerevisiae))

Genes annotated directly: located in, IEA (12):
- Aspscr1 (ASPSCR1 tether for SLC2A4, UBX domain containing)
- Atp6ap1l (ATPase, H+ transporting, lysosomal accessory protein 1-like)
- Copz2 (coatomer protein complex, subunit zeta 2)
- Dcstamp (dendrocyte expressed seven transmembrane protein)
- Ergic2 (ERGIC and golgi 2)
- Lman1l (lectin, mannose-binding 1 like)
- Osbpl10 (oxysterol binding protein-like 10)
- Osbpl9 (oxysterol binding protein-like 9)
- Piezo1 (piezo-type mechanosensitive ion channel component 1)
- Tmed5 (transmembrane p24 trafficking protein 5)
- Tmed7 (transmembrane p24 trafficking protein 7)
- Tmed9 (transmembrane p24 trafficking protein 9)

GO term: endoplasmic reticulum-Golgi intermediate compartment membrane
The lipid bilayer surrounding any of the compartments of the endoplasmic reticulum (ER)-Golgi intermediate compartment system.
Identifier: GO:0033116
Synonyms: ER-Golgi intermediate compartment membrane
Parent terms: is a bounding membrane of organelle; part of endoplasmic reticulum-Golgi intermediate compartment
